box H/ACA snoRNA binding
Bos taurus, Gene Ontology annotations

Binding to a box H/ACA small nucleolar RNA.

Identifier: GO:0034513
Parent terms: is a snoRNA binding
Aspect: molecular function
Evidence codes: IBA biological aspect of ancestor; IEA electronic annotation

Genes annotated directly (2):
- GAR1 (GAR1 ribonucleoprotein): enables, IEA
- NHP2 (NHP2 ribonucleoprotein): enables, IBA; IEA
